# STAT4 (part 1 of 2)

Organism: Homo sapiens
Source: Harmonizome dataset MotifMap Predicted Transcription Factor Targets
Set type: transcription factor
Association: target gene-transcription factor associations predicted using known transcription factor binding site motifs
Measurement: association by computational motif search

signal transducer and activator of transcription 4. The protein encoded by this gene is a member of the STAT family of transcription factors. In response to cytokines and growth factors, STAT family members are phosphorylated by the receptor associated kinases, and then form homo- or heterodimers that translocate to the cell nucleus where they act as transcription activators. This protein is essential for mediating responses to IL12 in lymphocytes, and regulating the differentiation of T helper cells. Mutations in this gene may be associated with systemic lupus erythematosus and rheumatoid arthritis. Alternate splicing results in multiple transcript variants that encode the same protein. [provided by RefSeq, Aug 2011] (NCBI Entrez Gene Database, 6775)

Genes (4856):
A2ML1, AACS, AADACL3, AADAT, AAK1, ABAT, ABCA1, ABCA13, ABCA15P, ABCB1, ABCB5, ABCC10, ABCC4, ABCC5, ABCC9, ABCF3, ABHD12B, ABHD15, ABHD8, ABI2, ABI3, ABI3BP, ABL1, ABL2, ABLIM1,
ABLIM2, ABRACL, ACACA, ACACB, ACAD11, ACAD8, ACAD9, ACAT1, ACBD5, ACCS, ACO1, ACO2, ACOT12, ACOT6, ACP3, ACP7, ACSF2, ACSL4, ACSL5, ACSM3, ACSS3, ACTA2, ACTBL2, ACTR10, ACTRT1,
ACVR1B, ACVRL1, ADAM10, ADAM1A, ADAM28, ADAM32, ADAMTS13, ADAMTS16, ADAMTS18, ADAMTS20, ADAMTS3, ADAMTS6, ADAMTS8, ADAMTS9, ADAMTS9-AS2, ADAMTSL1, ADAMTSL2, ADARB1, ADCY2, ADCY3, ADCYAP1R1, ADD1, ADD2, ADD3, ADGRA2,
ADGRA3, ADGRB3, ADGRF1, ADGRF4, ADGRF5, ADGRG2, ADGRG5, ADGRG7, ADGRL2, ADGRV1, ADH7, ADHFE1, ADIPOR2, ADK, ADORA2A-AS1, ADPGK, ADPRH, ADPRM, ADRA1A, ADRB2, ADRB3, ADSS2, ADTRP, AFDN, AFDN-DT,
AFF1, AFF2, AFF3, AFG3L1P, AFMID, AFP, AGAP2, AGBL1, AGBL1-AS1, AGBL4, AGO1, AGPAT5, AGR2, AGTPBP1, AGTRAP, AHCY, AHCYL1, AHCYL2, AHI1, AHNAK, AHRR, AHSA1, AIF1, AIFM3, AIRN,
AK4, AK5, AK7, AK9, AKAIN1, AKAP1, AKAP11, AKAP12, AKAP13, AKAP5, AKAP9, AKIRIN1, AKR1D1, AKT3, ALAS2, ALB, ALDH1A3, ALG13, ALG8, ALKBH3, ALKBH5, ALKBH6, ALOX12, ALOXE3, ALPK3,
ALS2, AMBN, AMD1, AMELX, AMER1, AMER2, AMIGO1, AMIGO2, AMPH, AMY2A, AMY2B, ANAPC4, ANGPT1, ANGPTL1, ANGPTL8, ANK2, ANK3, ANKEF1, ANKFY1, ANKHD1-EIF4EBP3, ANKRD11, ANKRD12, ANKRD13A, ANKRD22, ANKRD27,
ANKRD28, ANKRD34B, ANKRD34C, ANKRD40CL, ANKRD44, ANKRD6, ANKRD66, ANKS1B, ANKUB1, ANO2, ANO3, ANTXR1, ANXA13, ANXA3, ANXA8, AOAH, AOAH-IT1, AOC2, AOC3, AOPEP, AOX1, AP1B1, AP1G2, AP1S2, AP2A2,
AP2B1, AP2M1, AP3B2, AP3M2, AP3S1, AP5Z1, APBB1IP, APC, APH1A, APOA2, APOD, APOLD1, APP, APPL2, APRG1, AQP1, AQP11, AQP4-AS1, AQP6, AQP9, AR, ARCN1, ARFGEF1, ARFIP1, ARGFXP2,
ARGLU1, ARHGAP10, ARHGAP15, ARHGAP21, ARHGAP28, ARHGAP31, ARHGAP36, ARHGAP5-AS1, ARHGAP6, ARHGEF1, ARHGEF10, ARHGEF10L, ARHGEF12, ARHGEF3-AS1, ARHGEF34P, ARHGEF7, ARHGEF9, ARID1B, ARID3B, ARID4A, ARID4B, ARIH2, ARL14EP, ARL15, ARL2-SNX15,
ARL6IP5, ARL6IP6, ARMC2, ARMC8, ARMCX5, ARMH3, ARNT, ARNT2, ARPC5L, ARPP21, ARR3, ARRDC3, ARRDC3-AS1, ARSB, ARSG, ARV1, ARX, ASAP1-IT1, ASAP3, ASB12, ASB15, ASB16, ASB7, ASCC3, ASCL4,
ASF1A, ASIC4, ASPN, ASPRV1, ASTN1, ATF3, ATF6B, ATF7IP2, ATG10, ATG2A, ATG3, ATG4A, ATG7, ATM, ATMIN, ATOH7, ATP10A, ATP11A, ATP11B, ATP13A4, ATP1A1, ATP1B4, ATP2C1, ATP4A, ATP5F1A,
ATP5F1E, ATP5PB, ATP6AP1L, ATP6AP2, ATP6V0A1, ATP6V0B, ATP6V1B2, ATP6V1C2, ATP6V1D, ATP8A1, ATP8A2, ATP8B4, ATP9B, ATPAF2, ATR, ATXN1, ATXN10, ATXN3, ATXN3L, ATXN7, ATXN7L1, ATXN7L3B, AVPR1A, AVPR1B, AXDND1,
AXIN2, AZI2, B3GALT1, B3GALT5, B3GNT3, B3GNT5, B3GNT8, B4GALNT3, BABAM2, BACE2, BACH1, BACH2, BAG2, BAG6, BANF2, BANK1, BARHL1, BAZ1A, BAZ2A, BAZ2B, BBOF1, BBOX1, BBS1, BBS9, BBX,
BCAN, BCAS1, BCAS3, BCL11A, BCL11B, BCL2L13, BCL9, BCOR, BCR, BCYRN1, BDKRB1, BDKRB2, BDNF-AS, BDP1, BEND4, BEST3, BET1L, BEX2, BEX5, BFAR, BICC1, BICD1, BICDL1, BIRC3, BIRC6,
BLID, BLK, BLMH, BLOC1S4, BLTP1, BLTP2, BLTP3A, BLTP3B, BMAL1, BMF, BMP1, BMP10, BMP2K, BMP7, BMPR1B, BMS1, BMX, BNC2, BNIP1, BOC, BOD1, BOD1L1, BORCS8, BPI, BPIFA2,
BPIFC, BPTF, BRAF, BRAP, BRD10, BRD2, BRD4, BRD7, BRMS1L, BROX, BRWD1, BSDC1, BSND, BSPRY, BSX, BTBD8, BTF3, BTN1A1, BTN2A2, BTNL2, BTNL9, BTRC, BUB1, BUB1B, BUB3,
BZW2, C14orf93, C15orf61, C16orf46, C16orf86, C17orf100, C17orf75, C18orf54, C19orf25, C19orf67, C1orf210, C1orf226, C1orf50, C1orf52, C1orf87, C1QTNF1, C1QTNF7, C22orf23, C22orf31, C22orf46P, C2CD2L, C2CD3, C2CD4B, C2orf15, C2orf66,
C2orf68, C2orf69, C2orf76, C3orf49, C3orf62, C4B_2, C4orf17, C4orf33, C5, C5AR2, C5orf47, C5orf63, C6orf163, C7, C7orf33, C8A, C8G, C8orf48, C9orf153, CA10, CA13, CA14, CA3, CA8, CAB39,
CAB39L, CABIN1, CABP5, CACHD1, CACNA1C, CACNA1C-AS1, CACNA1C-AS4, CACNA1D, CACNA1E, CACNB3, CACNB4, CACNG1, CACNG5, CACNG6, CACYBP, CADM1, CADM2, CADPS, CALB1, CALD1, CALHM3, CALHM4, CALHM5, CALM2, CALM3,
CAMK1G, CAMK2N1, CAMK4, CAMLG, CAMTA1, CAPN13, CAPN3, CAPNS1, CAPNS2, CAPRIN1, CAPZA1, CARD14, CARMIL1, CASC3, CASP1, CASP5, CASP7, CASP8, CASR, CAST, CASTOR3P, CAT, CATSPER4, CATSPERT, CAVIN1,
CBFA2T2, CBL, CBLIF, CBLL1, CBLN4, CBR4, CBX1, CBX2, CBX3, CC2D2A, CC2D2B, CCAT1, CCBE1, CCDC102B, CCDC120, CCDC125, CCDC13, CCDC140, CCDC148, CCDC158, CCDC167, CCDC169, CCDC169-SOHLH2, CCDC17, CCDC171,
CCDC172, CCDC178, CCDC18, CCDC191, CCDC25, CCDC28A, CCDC3, CCDC30, CCDC33, CCDC47, CCDC51, CCDC63, CCDC66, CCDC71L, CCDC73, CCDC85A, CCDC88B, CCDC90B, CCDC91, CCDC93, CCDC97, CCDC9B, CCK, CCL15, CCL19,
CCL2, CCL23, CCL26, CCL27, CCL5, CCM2L, CCN3, CCNA1, CCNB3, CCNC, CCNE1, CCNE2, CCNG2, CCNL1, CCNY, CCR3, CCR9, CCT5, CCT8, CD109, CD164L2, CD1C, CD200, CD226, CD247,
CD276, CD33, CD36, CD40LG, CD44, CD48, CD53, CD58, CD59, CD72, CD74, CD80, CD81, CD83, CD86, CDA, CDADC1, CDAN1, CDC42EP4, CDC50A, CDC7, CDCA2, CDCA3, CDH10, CDH11,
CDH12, CDH16, CDH19, CDH20, CDH23, CDH4, CDH6, CDH8, CDHR3, CDIN1, CDK18, CDK6, CDK8, CDKAL1, CDKL1, CDKL3, CDKL5, CDKN1A, CDON, CDS2, CDSN, CDYL2, CEBPE, CEBPG, CECR2,
CELF2, CELF3, CELF4, CELSR3, CEP126, CEP128, CEP135, CEP164, CEP250, CEP295, CEP350, CEP41, CEP63, CEP68, CEP70, CEP76, CEP85L, CEP89, CEP95, CEP97, CEPT1, CERS5, CERS6, CETN3, CFAP144,
CFAP157, CFAP161, CFAP276, CFAP410, CFAP47, CFAP52, CFAP95, CFB, CFI, CFTR, CGB3, CH25H, CHCHD3, CHD2, CHD3, CHD6, CHD7, CHD9, CHIAP2, CHL1, CHMP2B, CHMP7, CHN1, CHN2, CHODL,
CHRDL2, CHRNA1, CHRNA3, CHRNB1, CHRNB4, CHST15, CHST4, CHURC1-FNTB, CIAO2A, CIBAR1-DT, CIDEB, CINP, CISD1, CISD2, CITED2, CIZ1, CKAP2, CKAP2L, CKMT1A, CKMT1B, CKMT2, CLASP1, CLASP2, CLASRP, CLCA2,
CLCN2, CLCN5, CLCNKA, CLDN1, CLDN11, CLDN12, CLDN16, CLDN18, CLDN6, CLEC11A, CLEC1A, CLEC2D, CLEC3A, CLEC4A, CLEC7A, CLIC5, CLK4, CLLU1, CLMP, CLNK, CLP1, CLPB, CLSTN3, CLXN, CMAHP,
CNBD1, CNDP2, CNGA3, CNIH4, CNNM1, CNOT10, CNOT3, CNOT6L, CNPPD1, CNPY2, CNR2, CNRIP1, CNTLN, CNTN1, CNTN4, CNTN5, CNTNAP3, CNTNAP4, CNTNAP5, CNTRL, CNTROB, COASY, COG3, COL15A1, COL16A1,
COL17A1, COL25A1, COL27A1, COL2A1, COL3A1, COL4A5, COL6A3, COL6A5, COL6A6, COL7A1, COL9A1, COL9A2, COLEC10, COLEC12, COMT, COMTD1, COPB2, COPG1, COPS7A, COQ4, CORO2B, COX11, COX17, COX7A1, COX7C,
COX8A, COX8C, CP, CPA3, CPA6, CPB2-AS1, CPE, CPED1, CPLX4, CPM, CPNE4, CPNE8, CPOX, CPSF6, CPSF7, CR1L, CRACD, CRB1, CREB3L2, CREBL2, CREM, CRIP2, CRIPT, CRISPLD2, CRLS1,
CRPPA, CRTAM, CRTAP, CRTC2, CRTC3, CRY2, CRYBA2, CRYBG2, CRYBG3, CRYGB, CRYGC, CRYGD, CRYGS, CRYZ, CRYZL1, CS, CSDE1, CSF2, CSGALNACT1, CSGALNACT2, CSMD1, CSMD3, CSN1S1, CSNK1G1, CSNK2A2,
CSRNP3, CSRP1, CSRP3, CST3, CSTF3, CTNNA3, CTNNAL1, CTNNB1, CTNNBL1, CTNND1, CTSB, CTSE, CTSK, CTTNBP2, CTXN2, CTXN3, CUL4A, CUL9, CUX1, CUX2, CWC25, CWF19L2, CX3CL1, CXCL1, CXorf49B,
CXorf58, CYB561D1, CYB5R1, CYBB, CYLD, CYP19A1, CYP1A1, CYP24A1, CYP27A1, CYP27B1, CYP2R1, CYP39A1, CYP4B1, CYP7B1, CYYR1, DAAM1, DAAM2, DAB2, DACH2, DACT1, DAD1, DAGLB, DAPK2, DARS2, DBH,
DBNDD1, DBNDD2, DBT, DCAF12L2, DCAF5, DCAF6, DCAF7, DCC, DCD, DCDC1, DCDC2, DCDC2B, DCHS2, DCLK2, DCP1B, DCST2, DCT, DCTN1, DCTN1-AS1, DCUN1D3, DDB1, DDC, DDHD2, DDI2, DDIT4,
DDO, DDR1, DDRGK1, DDX10, DDX17, DDX19B, DDX25, DDX39B, DDX4, DDX42, DDX47, DDX5, DDX56, DDX60, DEDD2, DEFB105A, DEFB106A, DEFB115, DEFB119, DEFB127, DEK, DELE1, DENND2A, DENND2B, DENND2C,
DEPDC5, DEPDC7, DERA, DES, DEUP1, DGKB, DGKD, DGKE, DGKI, DHFR, DHFR2, DHRS1, DHRS12, DHRS3, DHRS4, DHRS4L2, DHRS7, DHX30, DHX32, DHX38, DHX57, DHX58, DHX8, DHX9, DIAPH3-AS2,
DICER1, DIDO1, DIO2, DIP2B, DIP2C, DIS3L2, DISP3, DIXDC1, DKK1, DLC1, DLEU1, DLEU2, DLEU7-AS1, DLG1, DLG2, DLGAP1, DLGAP1-AS1, DLGAP4, DLL4, DLX2, DLX4, DMAC2L, DMAP1, DMBT1, DMC1,
DMD, DMGDH, DMRT1, DMRTC1, DMTF1, DNAAF1, DNAAF10, DNAAF19, DNAAF4, DNAH14, DNAH2, DNAJA1, DNAJB4, DNAJB6, DNAJB7, DNAJC11, DNAJC12, DNAJC13, DNAJC21, DNAJC5B, DNAJC6, DNAJC9-AS1, DNASE2B, DNHD1, DNM3,
DNM3OS, DNMBP, DNMT3A, DNMT3B, DOCK1, DOCK10, DOCK2, DOCK4, DOCK5, DOCK7, DOCK8, DOCK8-AS1, DOCK9, DOK1, DOK2, DOK3, DOK5, DOLPP1, DPCD, DPH6, DPM1, DPP10, DPP4, DPP8, DPPA2,
DPPA2P3, DPYD, DPYS, DRAM2, DRC12, DRC8, DRD2, DRD3, DRGX, DSC3, DSE, DSG1, DSG2, DSG3, DSG4, DSP, DSPP, DST, DSTN, DTHD1, DTL, DTNA, DTNB, DTX2, DUOX1,
DUS1L, DUS4L, DUSP1, DUSP13B, DUSP14, DUSP15, DUSP22, DUSP29, DUSP5, DUT, DVL3, DYNC2I1, DYNLT2B, DYNLT5, DYRK2, DYRK3, DYRK4, DZIP1, DZIP3, E2F8, EBAG9, EBF2, EBF3, EBPL, ECHDC2,
ECI2, ECPAS, ECSCR, ECSIT, EDC4, EDDM3B, EDIL3, EDN1, EED, EEF1AKMT2, EEF1AKMT3, EEF1B2, EFCAB11, EFCAB12, EFCAB13, EFCAB14, EFCAB3, EFCAB5, EFCAB7, EFHD2, EGF, EGFEM1P, EGFLAM, EGOT, EHBP1,
EHD4, EHHADH-AS1, EIF2AK4, EIF2B5, EIF2D, EIF2S3, EIF3E, EIF3H, EIF4A2, EIF4A3, EIF4B, EIF4E2, EIF4E3, EIF4EBP3, EIF4ENIF1, EIF5B, EIPR1, ELAVL2, ELF3, ELFN1, ELK4, ELMO2, ELOVL2, ELOVL2-AS1, ELP5,
EMC8, EML1, EML2, EML4, EML5, EMP1, EMP2, EMP3, EMSY, EMX1, EMX2, EN2, ENDOD1, ENO1, ENO1-AS1, ENO4, ENPEP, ENPP1, ENPP2, ENSA, ENTPD3, ENTPD5, ENTPD6, EOLA2, EP300,
EPB41, EPB41L5, EPC2, EPHA7, EPHX1, EPN2, EPS8L1, EPS8L3, EPSTI1, EPYC, ERAL1, ERAP1, ERBB3, ERC1, ERC2, ERCC5, ERCC6L2, ERCC6L2-AS1, ERGIC1, ERGIC2, ERH, ERI1, ERI2, ERICH1, ERICH2,
ERLIN2, ERMAP, ERN2, ERO1B, ERP44, ERRFI1, ESD, ESPN, ESR2, ESRRG, ESYT1, ETFBKMT, ETNK1, ETS1, ETV3, ETV4, ETV7, EVA1A, EVI5, EVI5L, EVX2, EWSR1, EXOC2, EXOC4, EXOC7,
EXOSC10, EXOSC2, EXOSC4, EXOSC7, EXOSC9, EXPH5, EXT2, EYA2, EYA3, EYS, EZH1, F11, FAAH, FABP6, FABP7, FABP9, FAF1, FAHD2A, FAM110A, FAM120A, FAM120A2P, FAM120B, FAM131A, FAM135A, FAM135B,
FAM149A, FAM156A, FAM161B, FAM162A, FAM163A, FAM168A, FAM170A, FAM174A, FAM174B, FAM177A1, FAM178B, FAM184B, FAM187A, FAM216A, FAM219A, FAM221A, FAM225A, FAM241A, FAM24A, FAM25A, FAM43A, FAM47E, FAM47E-STBD1, FAM53B, FAM78B,
FAM81B, FAM90A27P, FANCD2, FANCI, FANCL, FANK1, FANK1-AS1, FAR2, FARS2, FASLG, FASTK, FASTKD1, FAT2, FBL, FBLN2, FBLN7, FBN2, FBXL17, FBXL21P, FBXL4, FBXO24, FBXO28, FBXO30, FBXO38, FBXO41,
FBXO43, FBXO45, FBXW12, FCAMR, FCER1A, FCGR2A, FCGRT, FCHO2, FCN1, FCRL2, FCRL5, FCRLB, FDCSP, FDXACB1, FER1L4, FER1L5, FERMT1, FERRY3, FETUB, FFAR2, FGD1, FGD3, FGD4, FGD5, FGF12,
FGF16, FGF5, FGF6, FGFR2, FGG, FGGY, FGR, FHAD1, FHDC1, FHIP1A, FHIP2A, FHIP2B, FHL2, FHL5, FHOD3, FILIP1L, FIP1L1, FIS1, FJX1, FKBP11, FKBP15, FKBP1A-SDCBP2, FKBP9, FKBPL, FKTN,
FLACC1, FLJ31104, FLJ33534, FLJ37201, FLNB, FLT3, FLVCR2, FLYWCH1, FMN2, FMNL1, FMNL2, FMO1, FN1, FNBP1, FNDC3A, FNDC9, FNTA, FNTB, FOXB1, FOXB2, FOXC2, FOXD2-AS1, FOXE3, FOXI2, FOXM1,
FOXN3-AS2, FOXP1, FOXP2, FOXP4, FRA10AC1, FRAS1, FREM1, FREM2, FRMD4A, FRMD4B, FRMD6, FRMPD1, FRS2, FRY, FRYL, FSAF1, FTCDNL1, FTH1, FTHL17, FTO, FUBP1, FUT1, FXYD7, FYB2, FZD6,
GAB2, GABPB1, GABPB2, GABRA1, GABRA6, GABRB2, GABRE, GABRG2, GAD2, GADD45B, GADL1, GALC, GALNT10, GALNT12, GALNT13, GALNT14, GALNT15, GALNT17, GALNT2, GALNT3, GALNT4, GALNT6, GALNT7, GALR1, GALR2,
GAPT, GAR1, GARIN1B, GARIN4, GART, GAS2L3, GASK1B, GATA2, GATA4, GATA6, GATAD2A, GBA3, GBE1, GBP1P1, GBP2, GBP3, GBP5, GBP6, GBX2, GCA, GCDH, GCH1, GCLC, GCM1, GCNT2,
GCNT4, GCOM1, GCSAML, GDAP1L1, GDF10, GDF11, GDF15, GEM, GFER, GFI1, GFM1, GFOD2, GGA2, GGA3, GGNBP2, GGTA1P, GHITM, GHR, GHRHR, GHRLOS, GIMAP4, GIPR, GIT2, GJA1, GJA3,
GJA4, GJA5, GJB1, GJB2, GJB6, GJC2, GKN1, GKN2, GLB1L2, GLI2, GLI3, GLI4, GLRX3, GLS, GLYCTK, GMFG, GNA14, GNAI1, GNAI2, GNAL, GNAQ, GNAS, GNAT3, GNB3, GNB5,
GNG10, GNG12-AS1, GNG2, GNGT2, GNL2, GNPAT, GNRH1, GNRHR2, GOLGA7, GOLIM4, GON4L, GORAB, GORASP2, GPAT3, GPATCH1, GPATCH8, GPBAR1, GPC3, GPC5-AS1, GPC6, GPD2, GPHRA, GPHRB, GPM6A, GPM6B,
GPNMB, GPR101, GPR139, GPR146, GPR149, GPR157, GPR162, GPR17, GPR171, GPR183, GPR20, GPR21, GPR26, GPR27, GPR37, GPR61, GPR85, GPRC5C, GPRIN3, GPX5, GRAMD1B, GRAMD2B, GRB7, GREB1, GREB1L,
GREM1, GRHL3, GRHPR, GRIA1, GRIA4, GRID1-AS1, GRID2, GRID2IP, GRIK1, GRIK1-AS1, GRIK2, GRIK4, GRIN1, GRINA, GRK5, GRK6, GRM2, GRM4, GRM8, GRN, GRXCR2, GSDMC, GSE1, GSN, GSTO1,
GSX2, GTF2E1, GTF2E2, GTF2H5, GTF2I, GTF3C3, GTPBP8, GTSF1L, GUCA2A, GUCY1B1, GUCY2C, GUCY2EP, GUCY2F, GUF1, GVINP1, GXYLT2, GYG1, GYPC, GZF1, GZMB, GZMK, H1-6, H2AC25, H2BC15, H2BC26,
H2BC5, H3-3A, H3C14, H3C4, H4C13, HACD1, HACD3, HACE1, HACL1, HADHA, HAL, HAND1, HAO1, HAPLN2, HAX1, HBE1, HCCS, HCFC1, HCG22, HCN3, HCRT, HCRTR1, HDAC1, HDAC3, HDAC5,
HDAC8, HDAC9, HDC, HDGF, HDGFL1, HDGFL2, HDGFL3, HDHD3, HDLBP, HDX, HEATR4, HEATR6, HECTD3, HECTD4, HELLS, HELQ, HELZ, HEPACAM2, HEPH, HERC3, HERC4, HERC5, HES3, HES7, HESX1,
HEXA, HEXB, HEY1, HEY2, HFE, HFM1, HGD, HGS, HHAT, HHEX, HHIPL2, HHLA2, HIBADH, HIC2, HIF1A, HIGD1C, HIP1, HIPK1, HIRA, HIVEP1, HLA-DMB, HLA-DQA1, HLA-DQB1, HLCS, HMBOX1,
HMCN1, HMG20A, HMGB1, HMGB4, HMGCL, HMGN2, HMHB1, HMOX1, HMOX2, HMX2, HMX3, HNF4G, HNRNPA0, HNRNPA1, HNRNPA3, HNRNPH3, HNRNPL, HNRNPU, HOOK1, HOTAIR, HOXA-AS3, HOXA11, HOXA11-AS, HOXA2, HOXA3,
HOXB-AS3, HOXB7, HOXC5, HOXC6, HOXC8, HOXC9, HOXD10, HOXD11, HOXD13, HOXD4, HOXD8, HPCAL1, HPS1, HPSE2, HRG, HROB, HS1BP3, HS3ST3A1, HS3ST3B1, HS6ST3, HSD11B1, HSD11B2, HSDL2, HSF1, HSFY2,
HSP90AB1, HSPA2, HSPBAP1, HSPD1, HSPH1, HTR2B, HTR3B, HTR3C, HTR4, HTRA4, HUWE1, HYAL4, HYCC1, HYDIN, HYLS1, HYOU1, IAPP, IARS1, IBSP, IDH1-AS1, IDH3A, IDH3B, IDI1, IDO2, IER5L,
IFNA1, IFNA13, IFT122, IFT25, IFT27, IFT70B, IFT81, IFT88, IFTAP, IGF2-AS, IGF2BP1, IGF2BP2-AS1, IGFALS, IGFBP1, IGFBP2, IGFN1, IGSF1, IGSF6, IGSF9B, IHO1, IKZF1, IKZF4, IL10, IL12A, IL13,
IL13RA2, IL18R1, IL18RAP, IL19, IL1A, IL1B, IL1R1, IL20RA, IL20RB, IL21, IL21R, IL22RA1, IL23A, IL24, IL25, IL26, IL2RA, IL33R, IL36B, IL36RN, IL37, IL5RA, IL6, IL6ST, IL7R,
ILF3, IMMP2L, IMMT, IMP3, IMPG2, INCA1, ING3, INHBA-AS1, INIP, INO80E, INPP4B, INSYN1, INTS12, INTS14, INTS4, INTS6, INTS8, INTU, INVS, IP6K3, IPO11, IPPK, IQCJ, IQCJ-SCHIP1, IQGAP1,
IQGAP3, IQSEC2, IQSEC3, IRAG1, IRAK3, IRF1, IRF2, IRF2BP2, IRF6, IRF8, IRF9, ISCA1, ISCA2, ISCU, ISG20, ISG20L2, ISL1, ISLR, ISOC1, IST1, ITFG1, ITGA10, ITGA4, ITGA5, ITGA6,
ITGAV, ITGB3BP, ITGBL1, ITIH1, ITIH2, ITIH3, ITIH6, ITM2C, ITPK1-AS1, ITPR2, ITPRID1, ITPRID2, ITSN1, ITSN2, IWS1, IYD, JAG1, JAKMIP2-AS1, JAM3, JDP2, JMJD1C, JMJD7, JPH3, JPH4, JPX,
JRKL-AS1, JTB, JUP, KALRN, KANK1, KANK3, KANSL1L, KASH5, KAT14, KATNAL2, KATNB1, KATNBL1, KATNIP, KAZALD1, KAZN, KBTBD11, KBTBD12, KBTBD3, KBTBD4, KBTBD8, KCNA1, KCNA2, KCNA3, KCNA5, KCNA6,
KCNAB2, KCNB1, KCNF1, KCNG4, KCNH5, KCNH6, KCNH7, KCNH8, KCNJ1, KCNJ15, KCNJ2, KCNJ5-AS1, KCNJ6, KCNK16, KCNK2, KCNMB1, KCNMB2, KCNN1, KCNN3, KCNQ5-AS1, KCNS3, KCNT2, KCTD1, KCTD18, KCTD19,
KCTD3, KCTD4, KDM1B, KDM2A, KDM3B, KDM4C, KDM5A, KDM5B, KHDC3L, KHDC4, KHDRBS3, KIAA0087, KIAA0319L, KIAA0513, KIAA0586, KIAA1217, KIAA1328, KIAA1549, KIAA1671, KIAA1755, KIAA2013, KIDINS220, KIF13B, KIF15, KIF18A,
KIF18B, KIF1B, KIF23, KIF26A, KIF26B, KIF2A, KIF2C, KIF3B, KIF4A, KIF9, KIFAP3, KIFC2, KIN, KIRREL2, KISS1, KISS1R, KLF15, KLF7, KLHL10, KLHL15, KLHL2, KLHL20, KLHL29, KLHL3, KLHL36,
KLHL5, KLHL6, KLHL7, KLRB1, KLRD1, KLRG2, KMT2B, KMT2D, KMT2E, KNL1, KPLCE, KRAS, KRR1, KRT16, KRT17, KRT18, KRT19, KRT19P2, KRT24, KRT25, KRT26, KRT3, KRT31, KRT33A, KRT34,
KRT39, KRT78, KRT86, KRTAP12-2, KRTAP19-6, KRTAP20-1, KRTAP20-4, KRTAP25-1, KRTAP29-1, KRTAP8-1, KSR1, KTN1, KTN1-AS1, KU-MEL-3, KXD1, KY, LAD1, LAMA3, LAMB1, LAMB2P1, LAMB3, LAMC1, LAMP2, LANCL3, LAPTM4A,
LARGE-AS1, LARP1, LARP7, LASP1NB, LAT, LCE1A, LCE1E, LCE1F, LCE2A, LCE3A, LCE5A, LCK, LCOR, LDB2, LDHAL6B, LDLR, LDLRAD1, LDLRAP1, LEF1, LENG9, LEPR, LETM2, LFNG, LGALS7B, LGALS8,
LGR6, LHCGR, LHFPL1, LHFPL2, LHPP, LHX6, LHX9, LIAS, LIG3, LILRA1, LILRA2, LILRA3, LILRA5, LILRA6, LILRB2, LIMA1, LIMCH1, LIMK2, LIMS1, LINC00111, LINC00158, LINC00261, LINC00269, LINC00301, LINC00307,
LINC00309, LINC00310, LINC00314, LINC00379, LINC00398, LINC00426, LINC00446, LINC00457, LINC00467, LINC00474, LINC00487, LINC00518, LINC00538, LINC00548, LINC00552, LINC00570, LINC00582, LINC00595, LINC00609, LINC00628, LINC00632, LINC00636, LINC00639, LINC00640, LINC00658,
LINC00698, LINC00705, LINC00837, LINC00838, LINC00861, LINC00885, LINC00887, LINC00895, LINC00898, LINC00917, LINC00919, LINC00920, LINC00924, LINC00940, LINC00942, LINC00954, LINC01548, LINC01549, LINC01551, LINC01588, LINC01699, LINC02381, LINC02603, LINC02898, LINC02912,
LINC02913, LINC02914, LINC03040, LINC03041, LINC03122, LINGO4, LINS1, LIPA, LIPE, LIPI, LMO2, LMO7, LMX1A, LMX1B, LNP1, LNX1-AS1, LNX1-AS2, LNX2, LOC100128531, LOC100129534, LOC100129550, LOC100130264, LOC100130476, LOC100130691, LOC100130705,
LOC100130992, LOC100133315, LOC100287632, LOC100294145, LOC100505782, LOC100505795, LOC100505835, LOC100506083, LOC100506172, LOC100506178, LOC100506314, LOC100506368, LOC100506388, LOC100506422, LOC100506474, LOC100506499, LOC100507217, LOC100507334, LOC100631378, LOC100652824, LOC101559451, LOC145845, LOC149950, LOC151121, LOC158435,
LOC284009, LOC284080, LOC284294, LOC284933, LOC285627, LOC285762, LOC285768, LOC285847, LOC285889, LOC286370, LOC339568, LOC339593, LOC349160, LOC375196, LOC391322, LOC400620, LOC400794, LOC400940, LOC401463, LOC440700, LOC441025, LOC643355, LOC643542, LOC643623, LOC643711,
LOC644215, LOC646268, LOC646626, LOC653160, LOC728040, LOC728730, LOC728989, LOC729506, LOC729930, LOC729950, LOC93432, LONRF3, LOX, LOXL3, LOXL4, LPIN3, LPL, LPO, LRBA, LRCH3, LRFN2, LRFN3, LRFN5, LRGUK, LRIG1,
LRIG2, LRP1, LRP10, LRP1B, LRP2BP, LRP8, LRPPRC, LRRC1, LRRC18, LRRC28, LRRC31, LRRC34, LRRC3B, LRRC3C, LRRC49, LRRC52, LRRC55, LRRC59, LRRC63, LRRC71, LRRC8C, LRRC8D, LRRCC1, LRRIQ1, LRRIQ3,
LRRK1, LRRK2, LRRN3, LRRN4, LRRTM3, LSM14A, LTBP4, LURAP1, LURAP1L, LUZP1, LVRN, LY6G5B, LY86, LY9, LYAR, LYG2, LYL1, LYLDT1, LYN, LYRM2, LYRM7, LYSMD3, LYST, M1AP, MAB21L3,
MACC1, MACF1, MACIR, MACROD1, MACROD2, MACROH2A1, MAF, MAFB, MAGEA10, MAGEA9B, MAGEB1, MAGEB10, MAGEB16, MAGEB2, MAGEB5, MAGEB6, MAGED4, MAGI1, MAGI1-AS1, MAGI2, MAGI2-AS2, MAGI2-AS3, MAGIX, MAK, MAL,
MAML1, MAMLD1, MAMSTR, MAN1A2, MAN1C1, MAN2C1, MANBA, MANCR, MANEAL, MANSC1, MAP1B, MAP1LC3B2, MAP1S, MAP2, MAP2K1, MAP2K3, MAP2K4, MAP2K6, MAP3K13, MAP3K15, MAP3K20-AS1, MAP3K21, MAP3K3, MAP3K7CL, MAP3K8,
MAP3K9, MAP4, MAP4K4, MAP6, MAP7D2, MAP9, MAPDA, MAPK8IP2, MAPK8IP3, MAPKAP1, MAPKAPK3, MAPKAPK5, MARCHF3, MARCO, MARF1, MARK3, MARS1, MASP1, MAST4, MASTL, MAT2B, MATCAP2, MATN2, MATN3, MATN4,
MAU2, MAZ, MBD3L1, MBD5, MBNL1, MBNL2, MBOAT1, MBOAT2, MC3R, MCCC1, MCF2L2, MCHR1, MCOLN1, MCOLN3, MCTP1, MCU, MCUR1, MDGA2, MDM2, ME2, MECOM, MECR, MED13L, MED14, MED19,
MED23, MED24, MED6, MEG3, MEGF10, MEGF9, MEI1, MEIS2, MEIS3, MEMO1, MERTK, MET, METAP1D, METTL14, METTL17, METTL18, METTL24, METTL27, METTL3, MEX3C, MFAP3, MFN1, MFSD6, MGA, MGAT4C,
MGAT5, MGME1, MGST1, MICAL2, MICAL3, MICOS10, MICOS10-NBL1, MICOS10P1, MICOS13, MID1, MIF, MIG7, MINAR1, MINAR2, MINDY2, MINK1, MIOS, MIPEP, MIR103A1, MIR10A, MIR1179, MIR1181, MIR1182, MIR122, MIR1231,
MIR1251, MIR125B2, MIR1262, MIR1266, MIR1279, MIR128-1, MIR1301, MIR1307, MIR130A, MIR1322, MIR1343, MIR135B, MIR136, MIR138-2, MIR148B, MIR1537, MIR1538, MIR155HG, MIR15B, MIR17HG, MIR181A1, MIR181A1HG, MIR181A2HG, MIR183, MIR184
